# ZNF619 (zinc finger protein 619)

Organism: Homo sapiens
Source: ChEA3 tissue library, endocrine glands
Content: genes co-expressed with the factor in samples of this tissue

Co-expressed genes (300):
RP11-473P24.2, INHBE, RSKR, CCL16, PNPLA5, RAD51D, MROH7-TTC4, GRM3, RP11-467J12.4, FOXI3, CCR6, CARD8, ZBP1, ZNF366, RP11-339B9.1, GJD2, NANOG, LANCL3, NPFFR1, PHAX, RAB42, RP11-294O2.1, RP11-7D5.2, UPB1, C5AR2,
TBC1D30, POLL, TMC7, PSMC6, KCNA7, TCF23, TMEM239, RP11-347C12.3, GNRHR2, FAM227A, ARL11, IL5RA, APOBEC3D, SUN3, PHACTR3, ZNF382, ZNF714, SARM1, CCDC159, PAQR7, THOC5, NOX4, FGF8, PTCD1, CADPS,
CNR2, PEAK3, GPR157, RCSD1, TMEM78, MRPS17P1, CTB-134H23.3, KIRREL3, ZFP82, OLA1P3, CCNB1IP1, KB-1980E6.2, PTGR2, TTLL5, CTD-2542C24.2, UBTFL9, RP11-38O23.4, TPM4P1, KLHL33, CHST9, ABCB9, RP11-257K9.8, FBXO47, RAD52, RP13-93L13.2,
ALOX15, CABYR, ZNF527, RP11-613F7.1, RP1-228H13.1, H2AC1, RP11-290O12.1, MLKL, AC092933.4, RSPH10B2, STYX, PPIL6, RP5-1000K24.2, NCF1, MTCO1P25, RP4-803A2.1, HSPB2-C11orf52, RPGRIP1L, RSPH10B, TPK1, ASB11, LUZP4, H3P36, RPL3P6, RP11-57C19.2,
FAM47B, MTHFD2P2, SLC6A4, ARF1P2, PODNL1, GALNT6, RP11-111F16.2, FBXO36, PLEKHH2, DAOA, SLC4A1, CYP51A1P1, METTL22, PRAME, CHST5, MDS2, RP3-403A15.5, COX4I1P2, SENP2, SLC25A48, SLC3A1, ZDHHC15, RP11-644F5.10, GAPDHP62, RP11-797H7.1,
GOLGA6L1, EEF1GP7, RPS12P26, SLC7A10, ST13P15, BTBD7P1, LDHAL6A, PRSS27, SLC16A4, MIR9-1HG, THRB, FBXO48, AP005901.1, HSPB2, SCN3B, EEF1GP3, CDHR4, GLIPR1L2, TPCN2, ADGRF2P, INO80C, RPS3AP5, OTC, ITK, RP11-9D8.1,
CARD14, PAK3, RP11-29O13.1, GALK2, VWA2, RPL7P47, SGSM1, CD3G, PRND, HTATSF1P1, TPRG1, KRT42P, NPC1L1, ZNF99, RPS27P29, CMPK2, REXO1L1P, GCFC2, IRGM, ZNF670-ZNF695, NDNF, NFKBID, CFAP263, CYP2R1, DNAJC18,
SNAPC3, CTC-543D15.1, PDE6A, SPATA31C1, SANBR, RABAC1, AC006509.7, LLPH, MTCO2P2, SLC30A3, DENND2A, CRPPA, RP11-61L23.2, GALNT4, SH2D3C, REEP6, BNIP3L, PDP2, FGF23, IFT22, MAS1, SUSD5, RAB26, SLC25A37, ZNF566,
NOG, TCF7L2, OPRD1, LILRA5, AFG2A, RUNDC3A, RP11-43P5.1, HPS4, ZNF397, ZNF225, GIPC2, AC063976.7, CTC-451P13.1, TRIM58, ERCC4, MDGA1, FOXP1, ZNF383, RP5-961K14.2, CCT8P1, SIDT1, RPL3P2, CFAP92, ZNF345, HSD11B1L,
RPS4XP9, UBE2F-SCLY, ARPIN, AL360294.1, SLC22A3, SLC8A3, RPS24P13, ZNF688, TAT, ATP10B, SPATA22, NUP42, RP11-113I24.1, MGAT4EP, CYLC2, RP5-1107A17.2, HHIPL1, RP11-266L9.1, FOLH1, DNAJC5G, RP11-349N19.2, NDUFB6, RPAIN, ENSAP1, TMPRSS7,
RPS3AP1, RP11-123M21.2, RP11-138H8.4, RP11-366M4.17, LTO1, RPL12P34, DDX50P2, RP13-580B18.2, RPS24P17, PHACTR1, ACTG1P19, RP3-514P16.1, FHP1, SMIM11, SPO11, RASA2, AP4S1, OR3A1, PRRG3, RP11-1072N2.2, SEH1L, HMGA1P3, FAUP2, RP11-560B16.5, OR13C3,
AC098831.4, PAX3, CXorf58, OR8B6P, OR8B7P, PCDHB17P, GARIN1B, HNRNPA1P54, SEC14L4, SOHLH2, GABARAPL3, GDF5-AS1, HERC2P7, HORMAD2, ABHD1, DNAAF6, HSPD1P11, GATD1, GNMT, PKP2, CCDC66, GFOD1, WNT7A, AC110926.4, RPL6P25
